# PD232921

Organism: Homo sapiens
Source: Probes & Drugs

Targets (5):
- MAPT (microtubule associated protein tau): biochemical pActivity 4.47
- AMPC: biochemical pActivity 6.25
- PTPN11 (protein tyrosine phosphatase non-receptor type 11): biochemical pActivity 6.5
- GAA (alpha glucosidase): biochemical pActivity 4.75
- IMPA1 (inositol monophosphatase 1): biochemical pActivity 4.95
